Gene set: TG(20:3(5Z,8Z,11Z)/14:1(9Z)/20:3n6)
Species: Homo sapiens
Database: Harmonizome dataset HMDB Metabolites of Enzymes
Link: http://www.hmdb.ca/metabolites/HMDB51001
Set type: metabolite
Association: protein-metabolite associations by manual literature curation
Measurement: association by literature curation

Genes (34):
- CETP (cholesteryl ester transfer protein)
- APOA5 (apolipoprotein A5)
- CEL (carboxyl ester lipase)
- SLC27A1 (solute carrier family 27 member 1)
- APOB (apolipoprotein B)
- CES1 (carboxylesterase 1)
- MGLL (monoglyceride lipase)
- P4HB (prolyl 4-hydroxylase subunit beta)
- APOE (apolipoprotein E)
- LIPC (lipase C, hepatic type)
- PNLIPRP2 (pancreatic lipase related protein 2 (gene/pseudogene))
- APOA4 (apolipoprotein A4)
- MOGAT1 (monoacylglycerol O-acyltransferase 1)
- CD36 (CD36 molecule (CD36 blood group))
- PNLIP (pancreatic lipase)
- APOA1 (apolipoprotein A1)
- APOC3 (apolipoprotein C3)
- PNLIPRP1 (pancreatic lipase related protein 1)
- MOGAT3 (monoacylglycerol O-acyltransferase 3)
- PNPLA3 (patatin like domain 3, 1-acylglycerol-3-phosphate O-acyltransferase)
- CPT1B (carnitine palmitoyltransferase 1B)
- LIPF (lipase F, gastric type)
- CPT1A (carnitine palmitoyltransferase 1A)
- DGAT2 (diacylglycerol O-acyltransferase 2)
- PNPLA4 (patatin like domain 4, phospholipase and triacylglycerol lipase)
- MTTP (microsomal triglyceride transfer protein)
- LIPA (lipase A, lysosomal acid type)
- DGAT1 (diacylglycerol O-acyltransferase 1)
- CPT2 (carnitine palmitoyltransferase 2)
- LIPE (lipase E, hormone sensitive type)
- MOGAT2 (monoacylglycerol O-acyltransferase 2)
- LIPG (lipase G, endothelial type)
- PLB1 (phospholipase B1)
- LPL (lipoprotein lipase)
